Organism: Homo sapiens
Source: Human Phenotype Ontology gene annotations

Genes with this phenotype in their diseases (24):
- DSG1 (desmoglein 1): palmoplantar keratoderma i, striate, focal, or diffuse (OMIM:148700); severe dermatitis-multiple allergies-metabolic wasting syndrome (OMIM:615508, 3/3)
- ATP2A2 (ATPase sarcoplasmic/endoplasmic reticulum Ca2+ transporting 2): Acrokeratosis verruciformis of Hopf (ORPHA:79151, very frequent)
- KRT16 (keratin 16): Epidermolytic palmoplantar keratoderma (ORPHA:2199, occasional)
- SDR9C7 (short chain dehydrogenase/reductase family 9C member 7): ichthyosis, congenital, autosomal recessive 13 (OMIM:617574, 1/1)
- PNPLA1 (patatin like domain 1, omega-hydroxyceramide transacylase): autosomal recessive congenital ichthyosis 10 (OMIM:615024)
- ALOX12B (arachidonate 12-lipoxygenase, 12R type): autosomal recessive congenital ichthyosis 2 (OMIM:242100)
- COL14A1 (collagen type XIV alpha 1 chain): Punctate palmoplantar keratoderma type 1 (ORPHA:79501, frequent)
- CCDC91 (coiled-coil domain containing 91): Acrokeratoelastoidosis of Costa (ORPHA:38, frequent)
- LORICRIN (loricrin cornified envelope precursor protein): loricrin keratoderma (OMIM:604117); Keratoderma hereditarium mutilans with ichthyosis (ORPHA:79395, frequent)
- CARD14 (caspase recruitment domain family member 14): familial pityriasis rubra pilaris (OMIM:173200)
- WNT10A (Wnt family member 10A): odonto-onycho-dermal dysplasia (OMIM:257980)
- AAGAB (alpha and gamma adaptin binding protein): palmoplantar keratoderma, punctate type 1A (OMIM:148600); Punctate palmoplantar keratoderma type 1 (ORPHA:79501, frequent)
- ALOXE3 (arachidonate epidermal lipoxygenase 3): autosomal recessive congenital ichthyosis 2 (OMIM:242100)
- SERPINB7 (serpin family B member 7): palmoplantar keratoderma, Nagashima type (OMIM:615598)
- ENPP1 (ectonucleotide pyrophosphatase/phosphodiesterase 1): hypopigmentation-punctate palmoplantar keratoderma syndrome (OMIM:615522)
- SPINK5 (serine peptidase inhibitor Kazal type 5): Netherton syndrome (OMIM:256500, 2/2); Netherton syndrome (ORPHA:634, very frequent)
- GJA1 (gap junction protein alpha 1): erythrokeratodermia variabilis et progressiva 3 (OMIM:617525, 3/3)
- KRT10 (keratin 10): epidermolytic hyperkeratosis 2B, autosomal recessive (OMIM:620707, 2/2)
- KRT9 (keratin 9): Epidermolytic palmoplantar keratoderma (ORPHA:2199, occasional)
- KRT1 (keratin 1): Epidermolytic palmoplantar keratoderma (ORPHA:2199, occasional)
- CERS3 (ceramide synthase 3): autosomal recessive congenital ichthyosis 9 (OMIM:615023)
- LIPN (lipase family member N): autosomal recessive congenital ichthyosis 8 (OMIM:613943, 1/1)
- GJB3 (gap junction protein beta 3): erythrokeratodermia variabilis et progressiva 1 (OMIM:133200)
- POGLUT1 (protein O-glucosyltransferase 1): Dowling-Degos disease 4 (OMIM:615696)

Phenotype: Hypergranulosis
Hypergranulosis is an increased thickness of the stratum granulosum.
Identifier: HP:0025114
Parent terms: is a Epidermal thickening
